Organism: Mus musculus
Source: UniBind robust binding sites (part 5 of 5)
Method: ChIP-seq peaks with a well-placed motif match, within 1000 bases of a transcription start site; from most of the collection's experiments

Genes with a site, most supported first, continued:
ENSMUSG00000063623, Zfp14, Zfp82, Gm26920, Zfp382, Cox7a1, Capns1, 1700020L13Rik, Wdr62, Clip3, Alkbh6, Syne4, E130208F15Rik, ENSMUSG00000109049, Lrfn3, Tyrobp, Nfkbid, Aplp1, Nphs1, Prodh2, ENSMUSG00000109102, Hspb6, Mir9769, Kmt2b, Mir3569,
Zbtb32, Etv2, Rbm42, Haus5, Gm21982, 2200002J24Rik, Tmem147, Tmem147os, Gm26935, Gapdhs, Sbsn, Dmkn, Krtdap, Ffar2, Ffar1, Gm29439, Mag, Gm44662, ENSMUSG00000108352, Usf2, Gm17077, ENSMUSG00000097750, Fxyd5, Fxyd7, Fxyd1,
Hpn, Gm10640, Gramd1a, ENSMUSG00000104113, Wtip, Uba2, Pdcd2l, Garre1, Lsm14a, ENSMUSG00000086184, ENSMUSG00000108732, ENSMUSG00000086631, Kctd15, Gm12781, Gm12756, Chst8, Cebpg, ENSMUSG00000108333, ENSMUSG00000093153, ENSMUSG00000108575, Lrp3, Gm24505, Gm44636, Gpatch1, Rhpn2,
Gm18254, Slc7a9, Nudt19, ENSMUSG00000097509, Ankrd27, Rgs9bp, Pdcd5, Dpy19l3, Gm28514, Rpl17-ps9, Gm28076, ENSMUSG00000093540, Uri1, Ccne1, 1600014C10Rik, ENSMUSG00000108332, Plekhf1, Zfp619, Gm33989, 2610021A01Rik, Zfp788, ENSMUSG00000077022, Siglecf, Siglecg, Lim2,
Cldnd2, Etfb, Etfbl, Gm44816, Vsig10l, Iglon5, Siglecl1, Siglece, Klk14, Klk13, Klk11, Klk10, Klk9, Klk8, 2310002F09Rik, Klk7, Klk6, Klk5, Gm44707, Klk4, Gm45196, Klk1b19-ps, Klk1b5, Klk1, ENSMUSG00000062073,
1700028J19Rik, 2410002F23Rik, Gm28496, Gm23991, ENSMUSG00000095472, Acp4, Gm15517, Gm18905, Clec11a, Shank1, 1700008O03Rik, Syt3, Aspdh, Josd2, Mir7052, ENSMUSG00000108322, Emc10, Garin5a, Mybpc2, Spib, Mir7053, Kcnc3, ENSMUSG00000109491, Gm44832, 2310016G11Rik,
Myh14, Izumo2, Zfp473, Vrk3, ENSMUSG00000109227, Atf5, ENSMUSG00000074141, Nup62, Akt1s1, Mir707, Pnkp, Ptov1, Med25, ENSMUSG00000109198, Ap2a1, Tsks, Cpt1c, Gm15545, Prmt1, Scaf1, Rras, Prr12, Nosip, Prrg2, Rcn3,
Gm45669, Fcgrt, Mir150, ENSMUSG00000110279, Snord32a, ENSMUSG00000065628, Snord35a, Snord34, Mir5121, Rpl13a, Gm45713, Flt3l, Slc17a7, Pth2, Tead2, Cd37, Slc6a16, Slc6a21, Trpm4, Hrc, Ppfia3, Mtag2, Lin7b, Snrnp70, Ntf5,
Lhb, Gys1, Ruvbl2, ENSMUSG00000076036, Ftl1, ENSMUSG00000110350, Bax, Dhdh, Nucb1, Tulp2, Ppp1r15a, Plekha4, Hsd17b14, Bcat2, Fgf21, Rasip1, Ntn5, Dbp, Sphk2, Rpl18, Sack1e, Spaca4, ENSMUSG00000109602, ENSMUSG00000003271, Lmtk3,
Cyth2, Gm45444, Kcnj14, Grwd1, ENSMUSG00000110020, Grin2d, Kdelr1, Tmem143, Syngr4, Emp3, Odad1, Gm45674, Kcnj11, Gm45487, Gm45486, Ush1c, Otog, ENSMUSG00000109962, Myod1, Kcnc1, Sergef, Tph1, Gtf2h1, Hps5, Ldha,
Misfa, Mir7056, E2f8, Gm2788, Gm45282, ENSMUSG00000108950, Gm37613, Ano5, Svip, Cyfip1, Nipa2, ENSMUSG00000087178, Nipa1, Herc2, Gm34121, Gabrb3, Ube3a, Mir344-2, ENSMUSG00000045813, Magel2, Mkrn3, Chrna7, ENSMUSG00000108620, Trpm1, Mir6416,
Mtmr10, Gm45212, Fan1, Mphosph10, Mcee, Nsmce3, Tjp1, Tars3, 1810008I18Rik, Pcsk6, Gm20684, Snrpa1, Chsy1, Gm44752, Gm44753, ENSMUSG00000109039, Gm44610, Asb7, Lins1, Lysmd4, 1700112J16Rik, Mef2a, ENSMUSG00000109329, Gm45100, Lrrc28,
Synm, Gm45102, 4833412C05Rik, Igf1r, Gm16158, Gm44886, Nr2f2, ENSMUSG00000089401, Rgma, Chd2, Chaserr, Slco3a1, Akap13, Klhl25, ENSMUSG00000052629, ENSMUSG00000059146, Det1, ENSMUSG00000108791, Mir7-2, Aen, Isg20, Gm44815, Mfge8, Abhd2, ENSMUSG00000108387,
ENSMUSG00000108460, Rlbp1, Mir9-3hg, Mir9-3, ENSMUSG00000102995, ENSMUSG00000103663, Gm37608, ENSMUSG00000108616, Gm45168, Gm45169, Ticrr, Kif7, Mesp1, Mesp2, Anpep, Arpin, Zfp710, Gm21057, Gm44949, Idh2, Sema4b, Gm45206, Vps33b, Man2a2, Fes,
Furin, Gm15880, Crtc3, Iqgap1, Sec11a, Zfp592, Gm44899, Gm44967, Alpk3, Slc28a1, Rps17, Cpeb1, Ap3b2, Homer2, Ramac, Tm6sf1, Hdgfl3, Mex3b, ENSMUSG00000109383, Tmc3, ENSMUSG00000109290, Cfap161, Tlnrd1, Mesd, Gm49493,
Cemip, Abhd17c, ENSMUSG00000097016, Gm44928, Tmem135, Gm44995, Fzd4, Prss23, Picalm, 2310010J17Rik, Ccdc83, Crebzf, Tmem126b, Dlg2, Ccdc90b, Ankrd42, Gm37008, Pcf11, Rab30, ENSMUSG00000074024, Ddias, Prcp, Fam181b, ENSMUSG00000054061, Gm15416,
Gm44633, Nars2, C230038L03Rik, Gab2, Usp35, Alg8, Ndufc2, Rsf1, Aamdc, Pak1, Myo7a, Capn5, ENSMUSG00000097749, Acer3, Tsku, Gm44507, Gucy2d, ENSMUSG00000108764, Lrrc32, Gm23040, ENSMUSG00000055446, Emsy, Thap12, ENSMUSG00000086477, Gm44934,
Wnt11, Gm45188, Gm23479, Uvrag, Gm45185, Mogat2, Map6, Gm26705, Gm45591, Serpinh1, Gdpd5, Arrb1, Mir326, Gm44914, Tpbgl, ENSMUSG00000097974, Gm15635, Slco2b1, Rnf169, Chrdl2, Pold3, Lipt2, Kcne3, Gm34821, Pgm2l1,
Ppme1, C2cd3, ENSMUSG00000099137, Ucp2, Rab6a, Mrpl48, Fam168a, Relt, Arhgef17, Gm44545, P2ry6, P2ry2, Fchsd2, Atg16l2, Gm45344, Arap1, ENSMUSG00000110195, Mir139, Clpb, Phox2a, ENSMUSG00000073985, Inppl1, Folr1, Lamtor1, Tomt,
Lrrc51, Il18bp, Art5, Art1, Pgap2, Nup98, Rhog, Stim1, Or55b4, Trim21, Trim68, Gm45527, Olfm5, Trim34a, Fhip1b, Gm45885, ENSMUSG00000109609, Cavin3, Gm45667, Smpd1, Apbb1, Trim3, Arfip2, ENSMUSG00000089847, Gm45799,
Dnhd1, Taf10, Dchs1, Mrpl17, ENSMUSG00000049740, Tub, ENSMUSG00000109107, Lmo1, Stk33, 1700095J03Rik, Trim66, Rpl27a, Snora3, Tmem41b, Gm23100, Ipo7, Zfp143, ENSMUSG00000073867, Wee1, Swap70, Sbf2, Adm, Ampd3, B430319F04Rik, Rnf141,
Irag1, Ctr9, Eif4g2, Zbed5-ps, Usp47, Mical2, Parva, ENSMUSG00000085049, Tead1, Bmal1, Gm45355, Gm45614, Far1, ENSMUSG00000109968, Gm45615, Rras2, Copb1, Calca, ENSMUSG00000077644, ENSMUSG00000030664, Sox6, 1110004F10Rik, ENSMUSG00000087621, Plekha7, Pik3c2a,
ENSMUSG00000108461, Xylt1, Gm45153, Arl6ip1, Smg1, 4930583K01Rik, Gm44652, Gm45236, Gde1, Ccp110, Gprc5b, Pdilt, Rexo5, Eri2, Lyrm1, Dcun1d3, Ldaf1, ENSMUSG00000109445, Uqcrc2, Gm45112, Mosmo, ENSMUSG00000097343, Sdr42e2, Eef2k, Polr3e,
Slc68a2, Cdr2, Mettl9, ENSMUSG00000053358, Igsf6, Scnn1g, Gga2, Ubfd1, Ears2, Ndufab1, Plk1, ENSMUSG00000086942, Chp2, Prkcb, Rbbp6, ENSMUSG00000108452, Tnrc6a, Slc5a11, Arhgap17, Lcmt1, Zkscan2, ENSMUSG00000085899, 3100003L05Rik, Il21r, Katnip,
Gtf3c1, Xpo6, 1700123J17Rik, Sbk1, Lat, Spns1, Nfatc2ip, Gm45141, Cd19, Rabep2, Atp2a1, Sh2b1, Tufm, Atxn2l, Eif3c, Gm25579, Cln3, Apobr, Nupr1, Coro1a, ENSMUSG00000108357, ENSMUSG00000108382, Gm44855, Mapk3, Ypel3,
Tbx6, Ppp4c, Tlcd3b, Aldoa, Fimp1, Doc2a, Taok2, Tmem219, Kctd13, Gm21984, Asphd1, Sez6l2, Cdipt, Cdiptos, Pagr1a, Pagr1b, Prrt2, Maz, ENSMUSG00000108617, Kif22, AI467606, Spn, Gm18561, Cd2bp2, Mylpf,
Tbc1d10b, ENSMUSG00000000486, Zfp553, Zfp771, Dctpp1, Sephs2, Gm44729, Itgal, Zfp768, Zfp764l1, Zfp688, Zfp689, B130055M24Rik, Prr14, Fbrs, Mir7060, ENSMUSG00000105918, Srcap, 1700008J07Rik, Tmem265, Phkg2, Gm28198, Zfp629, Gm39090, Bcl7c,
Mir762, Ctf1, Ctf2, Fbxl19, Orai3, Setd1a, Gm49388, Hsd3b7, ENSMUSG00000108402, Stx1b, Stx4a, Zfp668, Prss53, Kat8, Prss8, Prss36, Fus, Itgad, Armc5, Zfp696, Tgfb1i1, Mir3103, Rusf1, Rgs10, Tial1,
Gm32816, ENSMUSG00000108626, Bag3, Inpp5f, Sec23ip, Gm44672, ENSMUSG00000108481, Ate1, Tacc2, ENSMUSG00000109225, Btbd16, Pstk, Acadsb, Ikzf5, Hmx2, Bub3, Oat, Gm15582, Fam53b, Eef1akmt2, Zranb1, Ctbp2, Fgfr2, Edrf1, Uros,
Bccip, Dhx32, Fank1, Adam12, ENSMUSG00000109598, Ptpre, Mki67, Gm6249, Gm45278, Ebf3, Glrx3, Tcerg1l, Ppp2r2d, Mapk1ip1, Bnip3, Stk32c, Lrrc27, Gm45328, Pwwp2b, ENSMUSG00000110115, Gm16201, Mir202, ENSMUSG00000085354, Mir7686, Spef1l,
Caly, Prap1, Fuom, Paox, Or6ae1, Or6f2, Or6b13, Zfp941, Urah, Cimap1a, Bet1l, Ric8a, Gm45785, Sirt3, Psmd13, Cox8b, Pgghg, Ifitm2, Gm45717, Ifitm3, Gm45299, B4galnt4, Pkp3, Sigirr, Ano9,
Ptdss2, Rnh1, Hras, Lrrc56, Lmntd2, Rassf7, Mir210, Cdhr5, Sct, Drd4, Eps8l2, Gm25725, Cend1, Slc25a22, Rplp2, Snora52, Pnpla2, Cracr2b, Cd151, Gm10575, Tspan4, Polr2l, Chid1, Gm16982, Mir7063,
Muc6, Muc2, Muc5b, Tollip, Brsk2, Mir3104, Mob2, Dusp8, ENSMUSG00000109958, Krtap5-26, Krtap5-2, Ifitm10, Gm49369, Ctsd, Syt8, Tnni2, Lsp1, Tnnt3, Prr33, Mrpl23, Nctc1, H19, Mir675, ENSMUSG00000098816, ENSMUSG00000099143,
Gm33148, Mir483, Igf2, Th, Tspan32, Cd81, R74862, Tssc4, Trpm5, Gm38321, Gm28821, ENSMUSG00000098857, Gm37364, Gm38095, ENSMUSG00000101360, Slc67a1, Phlda2, Nap1l4, Osbpl5, Dhcr7, Acte1, Shank2, ENSMUSG00000085745, Cttn, Gm14376,
ENSMUSG00000073778, Fadd, Ano1, Gm44930, ENSMUSG00000103394, Fgf15, ENSMUSG00000096999, Bc1, LTO1, Ccnd1, Mrgprd, Gm16180, Insr, Arhgef18, Zfp358, Mcoln1, Pnpla6, Rps23rg1, Camsap3, Pcp2, Retn, Gm44776, Trappc5, Gm45231, ENSMUSG00000084633,
Evi5l, ENSMUSG00000086805, Prr36, Map2k7, Gm49320, Snapc2, Ccl25, Elavl1, Cers4, Zfp958, Arglu1, Mir7654, Gm44621, Gm44516, Nalf1, Abhd13, Lig4, Gm44784, 3930402G23Rik, Irs2, Col4a1, Col4a2, Naxd, Cars2, Ing1,
Ankrd10, Mir7238, Gm45592, Arhgef7, Tex29, Gm15875, A230072I06Rik, Tubgcp3, 4931415C17Rik, Gm15348, Mcf2l, Gm15347, Gm15353, Mir9768, F7, F10, Proz, Cul4a, Pcid2, Lamp1, Slc9d1, Dcun1d2, Tfdp1, Atp4b, Rasa3,
Upf3a, Champ1, Coprs, Fbxo25, Tdrp, Gm5907, Erich1, ENSMUSG00000074461, Dlgap2, ENSMUSG00000084945, Cln8, Arhgef10, Kbtbd11, BB014433, Gm45271, Mcph1, Angpt2, Agpat5, Xkr5, Gm10060, Gm20786, Gm21769, 6820431F20Rik, 2610005L07Rik, Nek3,
Ckap2, Vps36, Thsd1, Slc25a15, 1810012K16Rik, Smim19, Slc20a2, Vdac3, Ikbkb, Plat, Ap3m2, ENSMUSG00000054822, Ank1, Mir486, Mir3107, Gm15816, Nkx6-3, Gpat4, ENSMUSG00000103925, Golga7, Gm45412, Adam18, Gm26208, Adam3, Adam9,
Tm2d2, Plekha2, ENSMUSG00000110148, Gm45745, Tacc1, 5430421F17Rik, Gm45237, Gm31045, Letm2, ENSMUSG00000043794, Nsd3, Plpp5, Ddhd2, Gm17484, Lsm1, Bag4, Ash2l, Hgsnat, Pomk, Fnta, Rnf170, Hook3, Gm45692, Thap1, Gm31898,
ENSMUSG00000109961, ENSMUSG00000110351, Gm45647, 2310008N11Rik, Zfp703, Gm45371, ENSMUSG00000109603, Plpbp, ENSMUSG00000091154, Adgra2, Rab11fip1, Got1l1, Adrb3, ENSMUSG00000109674, Eif4ebp1, Chrnb3, Gm45252, Dusp26, Pofut3, Wrn, Purg, Ppp2cb, Ubxn8, Gsr, Dctn6,
Leprotl1, Gm45349, Dusp4, Tnks, ENSMUSG00000054247, Ppp1r3b, Gm45469, Gm16793, Gm35021, Cldn23, Prag1, Gm38414, Lonrf1, Dlc1, ENSMUSG00000110236, Tusc3, Gm6213, Fgf20, Micu3, Mir7666, Vps37a, Cnot7, Mtmr7, B430010I23Rik, Mtus1,
Pcm1, Frg1, Fat1, ENSMUSG00000110409, AY512931, Mtnr1a, Cyp4v3, Ufsp2, Cfap96, Lrp2bp, Ankrd37, Snx25, Gm15634, Cfap97, Slc25a4, Helt, Gm39168, Acsl1, Casp3, Primpol, Irf2, Gm16675, Stox2, Rwdd4a, Trappc11,
Ing2, ENSMUSG00000074357, Cdkn2aip, E030037K01Rik, 1700061N14Rik, Wwc2, Dctd, Tenm3, ENSMUSG00000110246, Gm9685, Aga, Neil3, Vegfc, Spcs3, Glra3, Hand2os1, Hand2, Hdnr, ENSMUSG00000109697, Sap30, Hmgb2, Galnt7, ENSMUSG00000110289, Aadat, Mfap3l,
ENSMUSG00000109930, ENSMUSG00000109797, Hpf1, Clcn3, ENSMUSG00000045746, Sh3rf1, Gm7432, Cbr4, Palld, 4930512H18Rik, Gm45460, Cpe, Msmo1, Klhl2, Tmem192, Gm45242, Trim75, Tma16, Npy5r, Naf1, Gm25275, Gm22018, Atp6v1b2, Slc18a1, Gm10033,
Gm25661, Zfp868, Zfp869, Zfp963, Zfp866, Gm20422, Atp13a1, Gmip, Lpar2, Pbx4, Yjefn3, Ndufa13, Tssk6, Gatad2a, Sugp1, Mau2, Ncan, Nr2c2ap, Borcs8, Rfxank, ENSMUSG00000079033, Slc25a42, Armc6, Sugp2, Homer3,
ENSMUSG00000109523, Upf1, Comp, Klhl26, Tmem59l, ENSMUSG00000110052, Crlf1, Uba52, Kxd1, Fkbp8, Ssbp4, Gm45546, Lrrc25, Gdf15, Pgpep1, Lsm4, Jund, ENSMUSG00000080058, Gm3336, Pde4c, Rab3a, Mpv17l2, Ifi30, ENSMUSG00000110575, Mast3,
Mir7240, Il12rb1, Arrdc2, Kcnn1, ENSMUSG00000020887, Ccdc124, Rpl18a, Map1s, Myo9b, Haus8, Use1, Ocel1, Nr2f6, Abhd8, Mrpl34, Dda1, Ano8, Gtpbp3, Nxnl1, Pgls, Niban3, Colgalt1, Unc13a, Jak3, Insl3,
B3gnt3, Fcho1, Zfp709, Zfp882, Zfp961, Cyp4f18, Or1ab2, Tpm4, Rab8a, Gm16091, Fam32a, Gm39197, Eps15l1, Gm45779, Nwd1, Sin3b, Large1, Isx, Hmgxb4, Hmox1, Iqcm, Gm22544, Prmt9, Ttc29, Slc10a7,
Rbmxl1, Mmaa, ENSMUSG00000097174, Smad1, Otud4, Anapc10, Abce1, Gm45433, Gm27048, Usp38, Inpp4b, Il15, Noazfp, Elmod2, Tecr, ENSMUSG00000110580, Gm18001, Dnajb1, Gipc1, Ptger1, Pkn1, Ddx39a, Mir1668, Adgre5, Gm45778,
ENSMUSG00000105569, ENSMUSG00000105878, Asf1b, Gm10644, Prkaca, Samd1, Mir1199, Misp3, Palm3, Il27ra, Rln3, Rfx1, C330011M18Rik, Dcaf15, Podnl1, Gm26887, Mir27a, Mir24-2, Mir23a, Gm26532, Mir3074-2, Zswim4, Mri1, Cacna1a, ENSMUSG00000086067,
Nacc1, Trmt1, Lyl1, G430095P16Rik, Nfix, Dand5, Gadd45gip1, Calr, ENSMUSG00000087685, Gcdh, Klf1, ENSMUSG00000092826, Mast1, Rnaseh2a, Prdx2, Thsd8, ENSMUSG00000118643, Junb, Hook2, Trir, Tnpo2, Gng14, Vps35, Orc6, Mylk3,
Gpt2, Dnaja2, Itfg1, Phkb, ENSMUSG00000090043, Lonp2, Siah1a, ENSMUSG00000074178, N4bp1, Gm27168, Gm10637, Zfp423, Cnep1r1, Tent4b, Adcy7, Brd7, Nkd1, Gm45496, Snx20, Nod2, Cyld, Gm45504, Mir8110, Chd9, Gm45640,
Gm6658, Aktip, Rpgrip1l, Fto, Gm45290, Gm36670, Irx5, Mmp2, Gm45765, Gm30132, Gnao1, Gm30606, ENSMUSG00000093005, Amfr, Nudt21, Ogfod1, Slc12a3, Herpud1, Gm15890, Nlrc5, Mir7072, Cpne2, Psme3ip1, Rspry1, Arl2bp,
Pllp, Ccl22, Cx3cl1, Ccl17, Ciapin1, Coq9, Dok4, Ccdc102a, Adgrg5, Adgrg1, Kifc3, Gm45812, Gm31036, Cngb1, Spmip8, Usb1, Zfp319, Cfap20, Csnk2a2, Ndrg4, Setd6, Cnot1, 4930513N10Rik, ENSMUSG00000110661, Got2,
Gm45258, Gm29682, Bean1, Gm10631, Tk2, Cmtm3, Cmtm4, Dync1li2, ENSMUSG00000110630, Nae1, Ca7, Pdp2, Rrad, Ciao2b, ENSMUSG00000099465, Cbfb, B3gnt9, Tradd, Fbxl8, Hsf4, Nol3, Exoc3l, E2f4, Elmo3, Tmem208,
Fbxl9, Slc9a5, Plekhg4, Tppp3, Zdhhc1, ENSMUSG00000110608, Hsd11b2, Atp6v0d1, ENSMUSG00000104168, Ripor1, Mir1966, Ctcf, Agrp, Gm5914, Pard6a, Acd, Gfod2, Tsnaxip1, Ranbp10, Thap11, Nutf2, ENSMUSG00000110586, Edc4, Pskh1, Psmb10,
Lcat, Slc12a4, Gm45752, Dpep2, Nfatc3, Esrp2, 1810019D21Rik, Slc7a6, Slc7a6os, Prmt7, Smpd3, Zfp90, Tango6, Has3, Sntb2, Vps4a, Gm16208, Cog8, Nip7, Cyb5b, Nfat5, Nob1, Wwp2, Psmd7, Zfhx3,
Gm38318, Mir3108, Dhodh, Ist1, Zfp821, Atxn1l, ENSMUSG00000077549, Gm25321, Phlpp2, Gm17344, Chst4, Gm17720, Tle7, Calb2, Hydin, ENSMUSG00000097409, Vac14, Mtss2, ENSMUSG00000090039, St3gal2, Ddx19a, Ddx19b, Clec18a, Pdpr, Glg1,
Rfwd3, Fa2h, Gm24793, Znrf1, Ctrb1, Bcar1, ENSMUSG00000089000, Chst5, Tmem231, Gabarapl2, Mon1b, Vat1l, 4933408N05Rik, ENSMUSG00000110592, Cdyl2, Cmc2, Cenpn, Atmin, 1700030J22Rik, Gcsh, Gan, Cmip, Hsbp1, Mlycd, Osgin1,
Necab2, Slc38a8, Mbtps1, Hsdl1, Dnaaf1, Rps13-ps4, Taf1c, Adad2, Kcng4, Wfdc1, ENSMUSG00000110453, Meak7, Cotl1, Usp10, ENSMUSG00000092329, Crispld2, Zdhhc7, A130014A01Rik, 6430548M08Rik, Cibar2, A330074K22Rik, Gse1, Mir7687, 1700016A09Rik, Gins2,
ENSMUSG00000097773, Clmb, Cox4i1, Emc8, Gm27021, ENSMUSG00000104484, ENSMUSG00000088416, Irf8, ENSMUSG00000097087, Gm28324, ENSMUSG00000097097, Gm26815, ENSMUSG00000097783, Gm27045, 1700030M09Rik, Fbxo31, Map1lc3b, Zcchc14, Gm27030, Gm45833, Jph3, Klhdc4, ENSMUSG00000077421, ENSMUSG00000097812, Slc7a5,
ENSMUSG00000074052, Ca5a, Zfp469, Zfpm1, Il17c, Cyba, Mvd, ENSMUSG00000110656, Snai3, Rnf166, Ctu2, Gm26497, Piezo1, Aprt, Trappc2l, Galns, Pabpn1l, Mir6396, Cbfa2t3, ENSMUSG00000110523, A530010L16Rik, ENSMUSG00000095762, Cdh15, Ankrd11, 2810013P06Rik,
Spg7, Sult5a1, Dpep1, Chmp1a, Spata33, Spata2l, Vps9d1, Zfp276, Fanca, Spire2, Tcf25, Mc1r, Def8, Afg3l1, Dbndd1, Drc4, Rhou, 6030466F02Rik, Gm45865, Rab4a, Ccsap, Acta1, Gm29773, Abcb10, Taf5l,
Galnt2, Gm15775, Pgbd5, Agt, Capn9, 2310022B05Rik, Arv1, Ttc13, Fam89a, Gm45856, Trim67, Egln1, Tsnax, Sipa1l2, Ntpcr, Slc35f3, ENSMUSG00000074026, Gm26759, Irf2bp2, ENSMUSG00000110498, Gm31718, Gm26397, Tomm20, Pard3, Nrp1,
Mir1903, Gm45746, Itgb1, Gm26100, Zfp1006, Gm32856, ENSMUSG00000098373, Gucy1a2, Kbtbd3, Aasdhppt, Msantd4, Gria4, Dync2h1, Tmem123, Cfap300, Jrkl, Maml2, Cep57, Fam76b, 1700019J19Rik, Gm47559, Sesn3, Endod1, Cwc15, Kdm4d,
Amotl1, 1700012B09Rik, Mre11a, Ankrd49, Panx1, Bkgd, Taf1d, Cep295, Smco4, Chordc1, Gm19178, Or7e177, Zfp26, Zfp266, Fbxl12os, Gm48069, Fbxl12, Ubl5, Pin1, Olfm2, ENSMUSG00000087728, Gm53025, Angptl6, Ppan, Gm24067,
Gm23008, Dnmt1, S1pr2, Mrpl4, Icam1, Icam4, Icam5, Mir1900, Gm47079, Gm26592, Fdx2, Mir7082, Raver1, ENSMUSG00000086016, ENSMUSG00000111497, Tyk2, Pde4a, Keap1, S1pr5, Atg4d, Kri1, Cdkn2d, Slc44a2, Gm39302, Ilf3,
ENSMUSG00000110915, Dnm2, Tmed1, Carm1, Yipf2, Timm29, Smarca4, Ldlr, ENSMUSG00000097155, Spc24, Kank2, Angptl8, Dock6, Rab3d, Plppr2, Epor, Rgl3, Prkcsh, Odad3, Elavl3, Zfp653, Gm16845, Gm49318, Cnn1, Acp5,
Zfp599, Gm39307, Zfp810, Anln, Matcap2, Rp9, Bbs9, Gm16164, Bmper, Gm47674, Gm15600, E130101E03Rik, Gm48256, Herpud2, Gm29642, Septin7, Acad8, Thyn1, Gm48801, Igsf9b, Zbtb44, ENSMUSG00000111673, Aplp2, Prdm10, 4930517E14Rik,
Nfrkb, Tmem45b, Ets1, Gm27240, Kirrel3, 4930581F22Rik, St3gal4, Tirap, Srpra, Foxred1, Rpusd4, Sir2l1, ENSMUSG00000103259, Cdon, Chek1, Stt3a, Gm26787, Ei24, Gm48717, ENSMUSG00000077483, Tmem218, Ccdc15, Robo4, Msantd2, Nrgn,
Siae, Spa17, AW551984, Or10d1b, Zfp202, Scn3b, ENSMUSG00000087047, Gramd1b, Clmp, Bsx, Ubash3b, Gm48710, ENSMUSG00000111511, Gm48814, Tbcel, ENSMUSG00000093745, Arhgef12, Tlcd5, Pou2f3, Trim29, ENSMUSG00000110808, A030010E16Rik, Nectin1, Gm30373, ENSMUSG00000111637,
ENSMUSG00000111283, Usp2, ENSMUSG00000111415, C1qtnf5, Gm20444, Rnf26, Gm26737, Gm49380, Gm10686, Nlrx1, Abcg4, Hinfp, H2ax, ENSMUSG00000105072, Gm48853, Hmbs, Vps11, Hyou1, ENSMUSG00000111088, Slc37a4, Upk2, Gm47204, Bcl9l, Gm47205, Ddx6,
Phldb1, Arcn1, Tmem25, Gm48702, Kmt2a, Atp5mg, ENSMUSG00000111082, Gm10684, Scn4b, Smim35, Gm20612, Tmprss13, Fxyd2, Dscaml1, 4833428L15Rik, Bace1, Pcsk7, Rnf214, Tagln, A830035O19Rik, Sidt2, Pafah1b2, Sik3, Apoc3, Apoa4,
ENSMUSG00000074373, Apoa5, Zpr1, Gm47144, 2900052N01Rik, ENSMUSG00000094893, Cadm1, ENSMUSG00000111570, Htr3a, Htr3b, Usp28, Zw10, ENSMUSG00000105991, Tmprss5, Gm4894, Gm11149, Ncam1, Sdhd, Timm8b, Pih1d2, Nkapd1, Dlat, Dixdc1, Cryab, Hspb2,
Fdxacb1, Cfap68, Alg9, Ppp2r1b, Layn, Mir34b, Mir34c, 2010007H06Rik, Pou2af3, Fdx1, Rdx, Zc3h12c, AI593442, Gm1715, Poglut3, Npat, Atm, Cul5, Gm16124, Rab39a, Gldn, Dmxl2, Cib2, Idh3a, Acsbg1,
Dnaja4, Skic8, Ireb2, Psma4, AY074887, Chrna3, Gm47887, Ube2q2, Fbxo22, Nrg4, Tmem266, Etfa, Isl2, Gm17226, Scaper, Gm7435, Rcn2, Pstpip1, Tspan3, Peak1, Gm47175, Lingo1, Cimap1c, Gm47237, Snx33,
Ptpn9, Sin3a, Man2c1, Man2c1os, Commd4, Prmt2ip, Scamp2, Ulk3, Lman1l, Csk, Cyp1a1, Clk3, Arid3b, Ubl7, Sema7a, ENSMUSG00000097604, Gm16130, Ccdc33, Gm16131, Stra6, Islr, Islr2, 1600029O15Rik, Pml, Loxl1,
Insyn1, Cd276, ENSMUSG00000103486, Nptn, Hcn4, Neo1, Adpgk, Bbs4, Arih1, Hexa, Celf6, Gramd2a, Myo9a, Senp8, Nr2e3, Thsd4, Lrrc49, Larp6, Uaca, Gm47923, Gm5122, 4933433G08Rik, I730028E13Rik, Gm34105, Tle3,
ENSMUSG00000074256, ENSMUSG00000111033, Gm34424, Rplp1, Kif23, Paqr5, Glce, Mir5133, Anp32a, Fem1b, Cln6, Calml4, Pias1, ENSMUSG00000094201, Map2k5, 2300009A05Rik, Gm16759, Gm6257, Aagab, Iqch, Smad3, Gm36033, Smad6, ENSMUSG00000093759, Lctl,
Rpl4, Zwilch, Map2k1, Dis3l, Megf11, Rab11a, Dennd4a, Ints14, Dpp8, Igdcc4, ENSMUSG00000095738, Cilp, Clpx, Pdcd7, Kbtbd13, Mtfmt, Spg21, Gm17749, Plekho2, Oaz2, Zfp609, Trip4, Csnk1g1, Snx22, Ciao2a,
Dapk2, Herc1, Ca12, Aph1b, Aph1c, Gm17098, Rab8b, Rps27l, Lactb, Tpm1, Vps13c, Ice2, Anxa2, Gm47233, Myo1e, Ccnb2, Rnf111, Sltm, Mindy2, Gm10642, Adam10, ENSMUSG00000111631, Aqp9, Gm32511, Polr2m,
Myzap, ENSMUSG00000097211, Gm27255, Mns1, Rfx7, 4930509E16Rik, Nedd4, Prtg, Pygo1, Ccpg1, Pierce2, Pigb, Pigbos1, Rab27a, Gm5745, Gm16551, Atosa, Myo5a, Gnb5, ENSMUSG00000111348, Bcl2l10, Mapk6, 4933433G15Rik, Tmod2, Lysmd2,
Gm37871, Hmgcll1, Gm26903, Gclc, Gm47829, ENSMUSG00000090802, ENSMUSG00000087052, Eef1a1, Slc17a5, Col12a1, Cox7a2, Cdc50a, 4930429F24Rik, Senp6, Myo6, Irak1bp1, Phip, Hmgn3, Gm29054, Elovl4, Ttk, 4930554C24Rik, Tent5a, Ibtk, ENSMUSG00000103715,
Rwdd2a, Pgm3, Me1, A330041J22Rik, Snap91, Cyb5r4, Snx14, Syncrip, Zfp949, Tmed3, Morf4l1, Gm37477, Plscr1, Gm15493, Plscr4, Plod2, B430319G15Rik, ENSMUSG00000101357, U2surp, Gm28424, Atr, 1700065D16Rik, Xrn1, ENSMUSG00000097777, Gk5,
Tfdp2, Atp1b3, ENSMUSG00000056418, Rnf7, ENSMUSG00000101615, Rasa2, ENSMUSG00000102097, Spsb4, Slc25a36, Copb2, ENSMUSG00000051074, Prr23a4, Faim, Gm1123, Cep70, Gm38327, ENSMUSG00000103452, Mras, Armc8, Dbr1, Dzip1l, Sox14, Slc35g2, Stag1, Msl2,
Ppp2r3a, ENSMUSG00000100807, Gm7364, Cep63, Anapc13, ENSMUSG00000099491, Amotl2, Ryk, Gm37166, Topbp1, Cdv3, Gm29600, Bfsp2, Tmem108, Nphp3, Gm33054, Dnajc13, Gm37563, Gm47103, Nudt16l2, Atp2c1, Col6a6, Gm29208, ENSMUSG00000086296, Mir135a-1,
Wdr82, Ppm1m, Twf2, Tlr9, Alas1, Gm33564, Dusp7, Acy1, Abhd14b, Abhd14a, Pcbp4, Gm28959, Parp3, ENSMUSG00000118396, Grm2, Tex264, Rad54l2, Dcaf1, Manf, ENSMUSG00000090207, Mapkapk3, Cish, Gm17040, Cacna2d2, Gm17141,
Gm17118, Tmem115, Rassf1, Tusc2, Hyal2, Gm9917, Ifrd2, Gm16343, Sema3b, ENSMUSG00000102324, Gnai2, Slc38a3, Gnat1, ENSMUSG00000102375, Sema3f, Rbm6, Mon1a, Mst1r, Actl11, Camkv, Traip, Uba7, Gm20661, Inka1, Cdhr4,
Gm20662, Ip6k1, 4930535L15Rik, Gmppb, Rnf123, Mst1, Mir7088, Apeh, ENSMUSG00000106657, Bsn, Gm37247, Dag1, Rhoa, Tcta, Klhdc8b, Ccdc71, Lamb2, Qrich1, Impdh2, Mir425, Ndufaf3, ENSMUSG00000092915, ENSMUSG00000103103, Mir191, Wdr6,
Gm49209, P4htm, Arih2, Gm24259, Ip6k2, Nckipsd, Gm37714, ENSMUSG00000103785, Celsr3, ENSMUSG00000093067, Slc26a6, Uqcrc1, Gm37284, Col7a1, Mir711, Gm38004, Shisa5, Ccdc51, Tma7, Plxnb1, Gm7628, Camp, Cdc25a, Map4, Dhx30,
Smarcc1, Cspg5, Mir6236, Scap, ENSMUSG00000091102, Ptpn23, Kif9, Klhl18, Setd2, Nradd, Nbeal2, Pth1r, Myl3, Prss44, Prss43, Als2cl, Tmie, Gm43127, Gm10030, Rtp3, Ltf, Lrrfip2, Mlh1, Epm2aip1, Dclk3,
Stac, Pdcd6ip, Clasp2, Gm25059, Fbxl2, Susd5, Crtap, Glb1, Tmppe, Trim71, Cnot10, Gm7780, Dync1li1, Cmtm7, Gpd1l, Osbpl10, Gm27002, Stt3b, ENSMUSG00000095467, Azi2, Gm33460, Itga9, Mir26a-1, Vill, Acaa1b,
Slc22a14, Oxsr1, Acvr2b, Exog, 4930516B21Rik, Scn5a, Wdr48, Gm2449, Gorasp1, Ttc21a, Csrnp1, ENSMUSG00000111639, Xirp1, Cx3cr1, ENSMUSG00000111792, Slc25a38, Rpsa, Gm24044, Mobp, Gm38642, Myrip, Eif1b, D830035M03Rik, Entpd3, Ctnnb1,
Trak1, Cck, Gm47097, Sec22c, Zbtb47, ENSMUSG00000097820, Klhl40, Gm47108, Hhatl, ENSMUSG00000092042, Higd1a, ENSMUSG00000111079, Gm49343, Gask1a, Snrk, Ano10, Gm26797, Gm47133, 9530059O14Rik, Gm47137, Gm47136, Topaz1, Tcaim, Zfp445, ENSMUSG00000097322,
Zfp660, Zfp105, 1110059G10Rik, Kif15, Exosc7, Zdhhc3, Clec3b, Tmem158, Lars2, Limd1, Sacm1l, Ccr9, Slc6a20a, Gm17200, Lztfl1, Fyco1, 2010315B03Rik, Dgkk, Usp27x, Gm14379, 2010204K13Rik, Foxp3, Prickle3, Tfe3, Kcnd1,
Otud5, Pim2, Hdac6, Glod5, Suv39h1, Was, Ebp, B630019K06Rik, Fthl17b, Fthl17f, ENSMUSG00000083123, Dynlt3, Srpx, Rpgr, Gm14493, Bcor, Atp6ap2, Med14, Gm14634, AA414768, 5730405O15Rik, Usp9x, Ddx3x, Kdm6a, Slc9a7,
Jade3, Uba1, Cdk16, Usp11, Mir5617, Syn1, Elk1, Gm5124, Dock11, Pgrmc1, Slc25a43, Slc25a5, Steep1, Ube2a, Septin6, Sowahd, Rhox8, Zbtb33, Lamp2, Cul4b, ENSMUSG00000092878, Xiap, Stag2, Gm37564, Smarca1,
Ocrl, Zdhhc9, Bcorl1, Elf4, Zfp280c, Enox2, Arhgap36, Firre, Rap2c, Gpc4, Phf6, Hprt1, Mir351, Mir503hg, ENSMUSG00000087365, Pabir2, Mospd1, ENSMUSG00000080321, Gm773, Zfp449, Mmgt1, Mcf2, Atp11c, Fmr1, ENSMUSG00000098736,
Hmgb3, Vma21, Prrg3, Pnma3, F8a, Pwwp4-ps, Zfp275, Atp2b3, Slc6a8, Bcap31, Abcd1, Plxnb3, Srpk3, L1cam, Renbp, Hcfc1, Irak1, Mir718, Mir5132, Mecp2, Flna, Emd, Dnase1l1, Tafazzin, Plxna3,
Ikbkg, Fam3a, ENSMUSG00000082244, Mtcp1, Brcc3, Cmc4, Tbl1x, Prkx, Gm14780, Gm14798, Zfx, Eif2s3x, Klhl15, Fam90a1b, Apoo, Maged1, Rpl13-ps5, Msn, Gm14809, Gm14808, Pja1, Eda, Gdpd2, ENSMUSG00000085314, Gm14902,
Dlg3, Foxo4, Gm614, Med12, Zmym3, Nono, ENSMUSG00000084197, Gm4779, 8030474K03Rik, Pin4, Gm14858, Gm14860, Ftx, ENSMUSG00000099126, Rlim, Uprt, Magee1, Atrx, Magt1, Pgk1, Taf9b, Chmp1b2, Tent5d, ENSMUSG00000082354, Brwd3,
2810403D21Rik, Rps6ka6, Sytl4, Cstf2, Trmt2b, Drp2, Timm8a1, Armcx2, Gm7222, Tmsb15a, Gprasp2, Bhlhb9, Nxf3, Tceal9, Bex3, Tceal1, Morf4l2, BC065397, Rab9b, ENSMUSG00000081295, Fam199x, Gm8019, Rbm41, Frmpd3, Tsc22d3,
Mid2, Tex13b, Psmd10, Atg4a, Nxt2, Kcne5, Gm4995, Tmem164, Ammecr1, Pak3, Alg13, Gm15129, Apex2, Maged2, Itih6, Fgd1, Fam120c, A230072E10Rik, Iqsec2, Tspyl2, Gpr173, 3010001F23Rik, Gpr143, Usp51, Mageh1,
9530051G07Rik, Rragb, Ubqln2, Nbdy, ENSMUSG00000109128, Acot9, Gm24281, Sms, Mbtps2, ENSMUSG00000081222, Eif1ax, Map7d2, Bclaf3, Sh3kbp1, Pdha1, Phka2, Cdkl5, Reps2, ENSMUSG00000080394, Gm23786, Rbbp7, Txlng, Gm16459, Ctps2, Ap1s2,
Zrsr2, Pir, Piga, Gpm6b, Ofd1, Trappc2, ENSMUSG00000085880, Tceanc, ENSMUSG00000104948, Tmsb4x, Prps2, Frmpd4, Msl3

Transcription factor: Plagl1 (pleiomorphic adenoma gene-like 1)
